Organism: Homo sapiens
Source: miEAA, miRBase Seed family mature

microRNAs (1):
hsa-miR-6870-3p

microRNA set: CUCAUCC
